Organism: Homo sapiens
Source: Harmonizome dataset DISEASES Text-mining Gene-Disease Association Evidence Scores
Set type: disease
Association: gene-disease associations from automated text-mining of biomedical literature
Measurement: association by text-mining

Genes (280):
HBB, HBG2, HBA1, HBA2, HBE1, HBD, SCN2A, ATRX, FTL, FTH1, AHSP, HBZ, BCL11A, HBS1L, TF, HAMP, KLF1, TFRC, G6PD, SPTB, HBQ1, NPRL3, HBG1, HFE, SAMHD1,
GATA1, IGHA2, MYB, DAXX, SMARCA4, SMARCA2, PKLR, ITGA2B, TFR2, UGT1A1, GDF15, OR52A5, OR51V1, OR51A1P, CYGB, CD34, PKM, EIF2AK1, PIGA, EPB41, HLA-C, INTS5, HP, SLC4A1, HPR,
OR51B5, HJV, TMPRSS6, EPO, ANK1, UGT1A6, SMARCA1, CTDSPL2, DNMT3L, SPTA1, OR51B2, OR51B6, INTU, IGF1, CHIT1, F2, RHCE, CD6, CD37, OR52A4P, OPN1MW2, QKI, PRDX2, PROS1, LIG1,
KRT40, EPOR, OPN1LW, BGLAP, MED20, GBA2, OPN1MW, SOX6, ADO, ZFPM1, PTH, GOT1, RHD, SERPINC1, IGBP1, FOXG1, ALPP, ALB, GOT2, NDUFA5, GGT2P, CBX5, ALPG, LIG3, ALPL,
MIPEP, GPX5, F5, SLC11A2, GPX4, GPX1, ALDH8A1, ALAS2, LIG4, CAT, LUC7L, SPO11, H3C10, H3C6, H3C3, H3C1, ACKR1, GHRH, ARL6IP5, GGT1, SOD2, MTHFR, PRKG1, OPHN1, ECI1,
SCAND3, RAD54L2, IL1R2, HLA-A, PDE7B, SOX8, INS, UGT1A3, PGD, ARHGDIG, TAAR8, TSPYL1, H3-3A, H3-3B, PHPT1, DNAH8, HOOK3, TCHP, SLC40A1, PIGH, UGT1A10, UGT1A8, UGT1A5, TNFRSF11B, UGT1A4,
KLF11, CD4, MGAM, EPPIN, FLNA, ANXA5, UGT1A7, JAK2, UGT1A9, BAIAP3, PLEKHG5, FYB1, CD53, EMC10, IGFBP3, CD5, COMMD7, TRH, F3, PGM1, BTAF1, GNRH1, SEC23B, MECP2, SLC6A6,
CD36, DNMT3B, PRMT5, PQBP1, CD151, DPM2, FUT4, HPX, NT5E, GDF11, SENP6, ADCY9, TWSG1, CD19, ANXA7, CD27, CD59, PIGC, CHD3, SCARB2, ICAM1, EPB42, GSR, GBA1, F8,
KMT5B, SRY, H3-7, PIGP, MED25, POLL, EIF2S1, KLF10, CSNK2A2, SLC50A1, PGK1, VDR, APEH, APOB, B2M, CST3, SCARB1, HEPH, PGM2, HMGA2, ATP6V0A2, F10, NR2E1, ABCC6, TRIO,
ARFGEF2, MECOM, CRP, H3C12, H3C2, H3C4, H3C11, H3C8, H3C7, KL, CP, SRSF9, ABO, DMTN, ACTG1, VCAM1, SLC16A2, IL3, ZKSCAN7, PIP4K2A, RAD54L, SMARCA5, BTG3, PSMA2, RTN3,
FABP9, TRIM5, SOX9, HLA-DPB1, PLEKHN1, CD93, PDS5B, KDM5C, DMRT1, B3GAT2, MAPRE2, RETREG1, SOX10, SRSF5, PML, STAC, PCBP2, SLC6A8, BATF2, PTK2, CSNK2B, FNDC3A, ADD2, SLC6A15, C1QTNF12,
RPS6KA3, ACTB, AK2, NCBP1, KITLG

Set: thalassemia
OMIM mapping confirmed by DO. [LS]. (Human Disease Ontology, DOID_10241)
